GO term: 4-aminobutyrate:2-oxoglutarate transaminase activity
Species: Escherichia coli K-12
Database: Gene Ontology annotations
Description: Catalysis of the reaction: 2-oxoglutarate + 4-aminobutanoate = L-glutamate + succinate semialdehyde.
Identifier: GO:0034386
Parent terms: is a transaminase activity
Aspect: molecular function
Evidence codes: EXP inferred from experiment; IDA direct assay; IEA electronic annotation

Genes annotated directly (2):
- gabT (4-aminobutyrate aminotransferase GabT): enables, IDA PMID:15723541; EXP PMID:30498244; IEA
- puuE (4-aminobutyrate aminotransferase PuuE): enables, IDA PMID:15590624; IDA PMID:20639325; IEA
